# NADH dehydrogenase (quinone) (non-electrogenic) activity

Organism: Schizosaccharomyces pombe
Source: Gene Ontology annotations
Aspect: molecular function
Evidence codes: IEA electronic annotation

Catalysis of the reaction: NADH + H+ + a quinone = NAD+ + a quinol.

Genes annotated directly (2):
- nde1 (NADH dehydrogenase): enables, IEA
- ndi1 (NADH dehydrogenase): enables, IEA

Identifier: GO:0050136
Parent terms: is a NADH dehydrogenase activity; is a NAD(P)H dehydrogenase (quinone) activity
Child terms with annotated genes: NADH dehydrogenase (ubiquinone) (non-electrogenic) activity (2)
